GO term: sialic acid transmembrane transporter activity
Species: Xenopus tropicalis
Database: Gene Ontology annotations
Description: Enables the transfer of sialic acid from one side of a membrane to the other.
Identifier: GO:0015136
Parent terms: is a carbohydrate derivative transmembrane transporter activity
Aspect: molecular function
Evidence codes: IBA biological aspect of ancestor

Genes annotated directly (1):
- slc17a5 (solute carrier family 17 member 5): enables, IBA
